Transcription factor: ZNF623 (zinc finger protein 623)
Species: Homo sapiens
Database: ChEA3, Enrichr query co-occurrence library
Content: the 300 genes that most often appear with the factor in gene lists submitted for enrichment analysis

Co-occurring genes (299):
EGR1, NCOA3, PDPK1, HOOK2, DDIT4, MYC, CTDSP2, BHLHE40, AURKB, NDRG1, ZKSCAN1, ID3, LCOR, ZNF7, SRCAP, HHAT, LRIG1, POLR1G, TRAF3, TXNIP, GNPDA1, POLR1B, CEBPB, AGO2, ITM2C,
PXDN, POPDC1, CHD6, JUN, DDR2, HOOK1, KRCC1, CXCL10, KLF6, FOS, CDKN1A, PIGU, PTP4A3, SERPINB8, SLC7A5, GDF15, CITED2, ZNF251, TP53INP1, ADNP, POLR2D, ATF3, SOX4, MCL1, ZNF696,
AHNAK, GADD45B, ATRX, VEGFA, JUNB, PRNP, ZFP62, PLEC, STAT1, ATXN1, ENC1, ASAP1, KLF10, PPP1R15A, CPA4, KLF4, PKN1, DLEC1, NFIL3, EPRS1, CCNG2, BCL6, ST3GAL1, ZNF281, CXCR4,
CHAC1, MLF2, FEM1C, ZBTB38, MELTF, FOSL2, DUSP4, DUSP6, CREBRF, ZNF436, DDIT3, NFIB, CCND1, BPTF, OSER1, ID1, PRKCSH, IFRD1, KLHL24, HECA, MRTFA, CHD7, IGF1R, ZFP90, LNPEP,
HMOX1, NFKBIA, IL6R, NR5A1, PHLDA1, XPOT, PFKFB3, FGFR1, TRIB1, PMEPA1, NIBAN1, DIDO1, GRINA, MXI1, VSIG2, FZD9, IRS2, SLC22A5, PSAT1, SYNE3, COLEC11, ASNS, ADM, SGK1, PIK3R1,
SLC38A2, SMIM29, ZNF12, RGS2, THBS1, PCDHB16, DPYSL2, NSD1, OXR1, IER3, HOOK3, ZFHX3, NRP1, DNAJB1, RHOB, ID2, DUSP5, SLC38A1, IRF1, PLK2, ZNF268, BMPR2, ASPM, LAMC1, HSPB1,
SIRT1, FADS1, HSP90AA1, INSL6, UBE2H, EP300, GATD3, HNRNPU, NR4A2, TRIB3, ZMAT3, KMT2C, SERPINH1, TNRC6B, PTK2, FKBP5, NR3C1, AKT3, MGAM, FSCN1, IRF2BP2, ZFP36L1, CELSR1, NEDD4L, TASOR,
SLC2A1, JUND, FOSB, MKI67, ARRDC3, PPP1R10, KLF12, KLF2, ZHX1, DUSP12, IFIT3, FANCA, CPT1A, ZFP36, XIAP, CSTB, ASXL2, SATB1, RB1CC1, TSC22D2, DDOST, MRPS12, FOXO3, JMJD1C, IFIT2,
ZNF146, CD44, MAVS, CBX4, TRAM2, GLUL, ABL2, TSC22D3, H1-2, FBXO32, CCNT1, PMAIP1, ZNF566, VLDLR, NCOA2, FN1, FLNB, CLOCK, SMG1, ZNF260, NFAT5, EXT1, MYOF, ZNF217, DHX15,
BTG2, PPP1R15B, ZBTB41, NOTCH1, SKIL, LOXL2, CCNE2, CDK6, WNK1, GADD45A, ATF4, ABCB1, C3, ZNF627, JARID2, CLIC4, TGFBR3, MLXIP, CHD9, ARID5B, TAOK1, IL6ST, ZFP36L2, CENPF, IRS1,
ADAR, ACTB, ETS1, GNE, INSIG1, BCLAF1, NFIC, DYNC1H1, AZIN1, CIRBP, COL5A1, NCKAP1, HERPUD1, SMAD3, ZBTB4, TNPO1, PYCR3, LGALS1, SMAD2, TP53INP2, DNPEP, ZMYM2, NAV1, PIK3CA, SBNO1,
DHX8, ZFP3, TRPS1, PRKDC, RUNX1, ARID1B, KLF7, CAMSAP2, MTAP, ZMYM1, MARCKSL1, H1-0, SLC3A2, ZNF791, DUSP10, NPPC, ZEB2, MED13L, ATM, SESN1, B3GNT2, NR1D2, LONP1, SMIM14
